Organism: Homo sapiens
Source: miEAA, miRWalk GO mature

microRNAs (34):
- hsa-let-7g-5p
- hsa-miR-1-3p
- hsa-miR-10b-5p
- hsa-miR-1236-3p
- hsa-miR-124-3p
- hsa-miR-125a-5p
- hsa-miR-125b-5p
- hsa-miR-130b-5p
- hsa-miR-148b-3p
- hsa-miR-155-5p
- hsa-miR-16-5p
- hsa-miR-17-3p
- hsa-miR-181a-5p
- hsa-miR-183-5p
- hsa-miR-185-5p
- hsa-miR-192-5p
- hsa-miR-193b-3p
- hsa-miR-215-5p
- hsa-miR-218-5p
- hsa-miR-23a-3p
- hsa-miR-23b-3p
- hsa-miR-24-3p
- hsa-miR-296-3p
- hsa-miR-30a-5p
- hsa-miR-320a-3p
- hsa-miR-335-5p
- hsa-miR-34a-5p
- hsa-miR-423-5p
- hsa-miR-455-3p
- hsa-miR-489-3p
- hsa-miR-503-5p
- hsa-miR-615-3p
- hsa-miR-9-5p
- hsa-miR-92a-3p

microRNA set: GO0046825 regulation of protein export from nucleus
